# Ctf18 RFC-like complex

Organism: Saccharomyces cerevisiae S288C
Source: Gene Ontology annotations
Aspect: cellular component
Evidence codes: IBA biological aspect of ancestor; IEA electronic annotation; IPI physical interaction

A heptameric complex related to replication factor C, which loads the DNA polymerase processivity factor proliferating cell nuclear antigen (PCNA) onto DNA and plays a vital role in chromosome cohesion. In Saccharomyces the subunits are known as Ctf18p, Rfc2p, Rfc3p, Rfc4p, Rfc5p, Dcc1p, and Ctf8p.

Genes annotated directly (7):
- RFC2 (replication factor C subunit 2): part of, IPI PMID:11389843; IPI with CTF8 PMID:11389843
- RFC5 (replication factor C subunit 5): part of, IPI PMID:11389843; IPI with CTF8 PMID:11389843; IBA
- CTF18 (Ctf18p): part of, IPI PMID:11389843; IPI with CTF8 PMID:11389843
- RFC3 (replication factor C subunit 3): part of, IPI PMID:11389843; IPI with CTF8 PMID:11389843; IBA
- DCC1 (Dcc1p): part of, IPI PMID:11389843; IPI with CTF8 PMID:11389843; IEA; IBA
- CTF8 (Ctf8p): part of, IPI PMID:11389843; IPI with CTF18 PMID:11389843; IEA
- RFC4 (replication factor C subunit 4): part of, IPI PMID:11389843; IPI with CTF8 PMID:11389843; IBA

Identifier: GO:0031390
Synonyms: Ctf18-RFC; Ctf18-RLC; RFC (Ctf18)
Parent terms: is a nuclear protein-containing complex; part of chromosome
